Organism: Homo sapiens
Source: Enrichr library Virus-Host PPI P-HIPSTer 2020
Set type: human proteins that interact, or are predicted to interact, with a virus or viral protein
Resource: http://phipster.org/

Genes (40):
- AP2A1 (adaptor related protein complex 2 subunit alpha 1)
- APP (amyloid beta precursor protein)
- ARHGEF4 (Rho guanine nucleotide exchange factor 4)
- ATM (ATM serine/threonine kinase)
- B2M (beta-2-microglobulin)
- BRCA1 (BRCA1 DNA repair associated)
- CD8A (CD8 subunit alpha)
- CDK2 (cyclin dependent kinase 2)
- CSNK2A1 (casein kinase 2 alpha 1)
- EP300 (EP300 lysine acetyltransferase)
- EZR (ezrin)
- FN1 (fibronectin 1)
- GAPDH (glyceraldehyde-3-phosphate dehydrogenase)
- GRB2 (growth factor receptor bound protein 2)
- HLA-DMA (major histocompatibility complex, class II, DM alpha)
- HSPA5 (heat shock protein family A (Hsp70) member 5)
- ITGA4 (integrin subunit alpha 4)
- KIR3DS1 (killer cell immunoglobulin like receptor, three Ig domains and short cytoplasmic tail 1)
- LILRB1 (leukocyte immunoglobulin like receptor B1)
- LILRB2 (leukocyte immunoglobulin like receptor B2)
- MSN (moesin)
- NPM1 (nucleophosmin 1)
- RAD23B (RAD23 nucleotide excision repair protein B)
- SFN (stratifin)
- SQSTM1 (sequestosome 1)
- SRC (SRC proto-oncogene, non-receptor tyrosine kinase)
- STAT1 (signal transducer and activator of transcription 1)
- STAT3 (signal transducer and activator of transcription 3)
- SUMO2 (small ubiquitin like modifier 2)
- TERF1 (telomeric repeat binding factor 1)
- TERF2 (telomeric repeat binding factor 2)
- UBC (ubiquitin C)
- UBD (ubiquitin like modifier D)
- VCAM1 (vascular cell adhesion molecule 1)
- YWHAB (tyrosine 3-monooxygenase/tryptophan 5-monooxygenase activation protein beta)
- YWHAE (tyrosine 3-monooxygenase/tryptophan 5-monooxygenase activation protein epsilon)
- YWHAG (tyrosine 3-monooxygenase/tryptophan 5-monooxygenase activation protein gamma)
- YWHAH (tyrosine 3-monooxygenase/tryptophan 5-monooxygenase activation protein eta)
- YWHAQ (tyrosine 3-monooxygenase/tryptophan 5-monooxygenase activation protein theta)
- YWHAZ (tyrosine 3-monooxygenase/tryptophan 5-monooxygenase activation protein zeta)

Set: Norovirus GII/Hu/JP/2010/GII.P7_GII.7/Musashimurayama/TAKAsanKimchi VP1 (gene: VP1)
